Balaena mysticetus: curated Gene Ontology annotations
Source: UniProt-GOA
Evidence codes: ISS sequence or structural similarity

cellular response to zinc ion (biological process, GO:0071294)
- O18842 (Metallothionein): involved in, ISS

negative regulation of growth (biological process, GO:0045926)
- O18842: involved in, ISS

removal of superoxide radicals (biological process, GO:0019430)
- MB (Myoglobin): involved in, ISS

response to insulin (biological process, GO:0032868)
- Ob (Leptin): involved in, ISS

cytoplasm (cellular component, GO:0005737)
- O18842: located in, ISS

mitochondrial inner membrane (cellular component, GO:0005743)
- MT-ND4L (NADH-ubiquinone oxidoreductase chain 4L): located in, ISS
- MT-CYB (Cytochrome b): located in, ISS

nucleus (cellular component, GO:0005634)
- O18842: located in, ISS

respiratory chain complex I (cellular component, GO:0045271)
- MT-ND4L: part of, ISS

sarcoplasm (cellular component, GO:0016528)
- MB: located in, ISS

NADH dehydrogenase (ubiquinone) activity (molecular function, GO:0008137)
- MT-ND4L: enables, ISS

nitrite reductase activity (molecular function, GO:0098809)
- MB: enables, ISS

oxygen carrier activity (molecular function, GO:0005344)
- MB: enables, ISS

peroxidase activity (molecular function, GO:0004601)
- MB: enables, ISS

zinc ion binding (molecular function, GO:0008270)
- O18842: enables, ISS
